Organism: Xenopus laevis
Source: Alliance of Genome Resources disease annotations
Evidence codes: IEA electronic annotation

Associated genes (2):
- nipal4.S (NIPA-like domain containing 4 S homeolog): implicated via orthology, IEA based on NIPAL4 (Hsa)
- nipal4.L (NIPA-like domain containing 4 L homeolog): implicated via orthology, IEA based on NIPAL4 (Hsa)

Disease: autosomal recessive congenital ichthyosis 6
An autosomal recessive congenital ichthyosis characterized by generalized ichthyosis, hyperkeratosis, parakeratosis and moderate acanthosis that has material basis in homozygous or compound heterozygous mutation in the NIPAL4 gene on chromosome 5q33.
Identifier: DOID:0060715
Synonyms: ARCI6; autosomal recessive congenital ichthyosis, NIPAL4-related; ichthyosis, NIPAL4-related; NIPAL4-RELATED CONDITION; NIPAL4-RELATED DISORDERS
Parent terms: is a autosomal recessive congenital ichthyosis
